TETRAHYDROPALMATINE
Homo sapiens, Probes & Drugs

Targets (6):
- CYP3A4 (cytochrome P450 family 3 subfamily A member 4): biochemical pActivity 4.5
- TSHR (thyroid stimulating hormone receptor): biochemical pActivity 4.4
- LEF: biochemical pActivity 5.4
- LMNA (lamin A/C): biochemical pActivity 4.85
- SIGMAR1 (sigma receptor chaperone 1): biochemical pActivity 8.6
- F3 (coagulation factor III, tissue factor): cellular pActivity 7.82
